Rufinamide
Homo sapiens, Enrichr library MAGMA Drugs and Diseases

Set type: genes mapped to variants associated with a trait
Resource: https://github.com/nybell/drugsets/tree/main/DATA/GENESETS

Genes (12):
- GRM5 (glutamate metabotropic receptor 5)
- CBX1 (chromobox 1)
- SCN4A (sodium voltage-gated channel alpha subunit 4)
- SCN8A (sodium voltage-gated channel alpha subunit 8)
- SCN10A (sodium voltage-gated channel alpha subunit 10)
- SCN7A (sodium voltage-gated channel alpha subunit 7)
- SCN5A (sodium voltage-gated channel alpha subunit 5)
- SCN2A (sodium voltage-gated channel alpha subunit 2)
- SCN11A (sodium voltage-gated channel alpha subunit 11)
- SCN3A (sodium voltage-gated channel alpha subunit 3)
- SCN1A (sodium voltage-gated channel alpha subunit 1)
- SCN9A (sodium voltage-gated channel alpha subunit 9)
